Organism: Danio rerio
Source: Alliance of Genome Resources disease annotations
Evidence codes: IEA electronic annotation; TAS traceable author statement

Associated genes (7):
- wasa (WASP actin nucleation promoting factor a): implicated via orthology, IEA based on WAS (Hsa), Was (Mmu)
- wasb (WASP actin nucleation promoting factor b): implicated, TAS (hu3280) PMID:23868979 | implicated via orthology, IEA based on LAS17 (Sce), WAS (Hsa), Was (Mmu)
- wipf1a (WAS/WASL interacting protein family, member 1a): implicated via orthology, IEA based on WIPF1 (Hsa)
- foxp3b (forkhead box P3b): implicated via orthology, IEA based on Foxp3 (Mmu)
- wipf1b (WAS/WASL interacting protein family, member 1b): implicated via orthology, IEA based on WIPF1 (Hsa)
- foxp3a (forkhead box P3a): implicated via orthology, IEA based on Foxp3 (Mmu)
- washc4 (WASH complex subunit 4): implicated via orthology, IEA based on Washc4 (Mmu)

Disease: Wiskott-Aldrich syndrome
A syndrome that is characterized by abnormal immune system function and a reduced ability to form blood clots resulting from a decrease in the number and size of blood cell fragments involved in clotting (microthrombocytopenia).
Identifier: DOID:9169
Synonyms: Aldrich syndrome; eczema-thrombocytopenia-immunodeficiency syndrome; eczema-thrombocytopenia-immunodeficiency syndromes; IMD2; immunodeficiency 2; WAS
Parent terms: is a X-linked recessive disease; is a hemorrhagic disease; is a lymphopenia; is a Inherited Blood Coagulation Disease
